spermatogonium
Danio rerio, ZFIN single-gene phenotypes, by affected structure or process

An euploid male germ cell of an early stage of spermatogenesis.

Identifier: ZFA:0009007
Synonyms: spermatogonia
Parent terms: is a anatomical entity; is a germ line cell; part of spermatogenic cyst
Aspect: zebrafish anatomy

Genes whose perturbation gives this phenotype (18):
- cdk21 (cyclin-dependent kinase 21): (increased amount) cdk21<umb7/umb7> ZDB-PUB-190215-15
- unm_t30421: (decreased amount) unm_t30421<t30421/t30421> ZDB-PUB-190215-15
- ar (androgen receptor): (increased size) ar<ihb1225/ihb1225> (AB) ZDB-PUB-180601-5
- tdrd12 (tudor domain containing 12): (increased amount) tdrd12<ihb223/ihb223> ZDB-PUB-170608-4; (deformed) tdrd12<ihb223/ihb223> ZDB-PUB-170608-4; (apoptotic) tdrd12<ihb223/ihb223> ZDB-PUB-170608-4
- dnaaf1 (dynein axonemal assembly factor 1): (increased amount) dnaaf1<hu255H/+> ZDB-PUB-161221-4
- vip (vasoactive intestinal peptide): (absent) vip<zf3996/zf3996> (TU) ZDB-PUB-240711-5
- mlh1 (mutL homolog 1, colon cancer, nonpolyposis type 2 (E. coli)): (increased amount) mlh1<hu1919/hu1919> (AB/TL) ZDB-PUB-070210-16; (increased amount) mlh1<hu1919/hu1919> (TL) ZDB-PUB-080227-5
- insl3 (insulin like 3): (apoptotic) insl3<uua1/uua1> ZDB-PUB-210217-6; (decreased amount) insl3<uua1/uua1> ZDB-PUB-210217-6
- foxp3a (forkhead box P3a): (increased amount) foxp3a<ihb419/ihb419> (AB) ZDB-PUB-201215-4
- prmt5 (protein arginine methyltransferase 5): (absent) prmt5<ihb1994/ihb1994> (AB) ZDB-PUB-190920-3; (absence due to degeneration) prmt5<ihb1994/ihb1994> (AB) ZDB-PUB-190920-3
- igf3 (insulin-like growth factor 3): (present) igf3<zf3496/zf3496> (AB) ZDB-PUB-201208-32
- cdk1 (cyclin dependent kinase 1): (increased diameter) cdk1<zf4070/+> (AB) ZDB-PUB-240908-10
- cyp11a1.2 (cytochrome P450 family 11 subfamily A member 1, tandem duplicate 2): (increased amount) cyp11a1.2<ihb317/ihb317> (AB) ZDB-PUB-211222-9
- dmrt1 (doublesex and mab-3 related transcription factor 1): (decreased amount) dmrt1<ihb399/ihb399> (AB) ZDB-PUB-170913-7; (decreased amount) dmrt1<ihb400/ihb400> (AB) ZDB-PUB-170913-7
- parn (poly(A)-specific ribonuclease (deadenylation nuclease)): (increased amount) parn<zf4045/zf4045> (AB) ZDB-PUB-230621-39
- amh (anti-Mullerian hormone): (increased amount) amh<ihb397/ihb397> (AB) ZDB-PUB-170913-7; (increased amount) amh<ihb398/ihb398> (AB) ZDB-PUB-170913-7; (increased amount) amh<umo17/umo17> ZDB-PUB-200804-6
- esr2b (estrogen receptor 2b): (increased amount) esr2b<sa77/sa77> ZDB-PUB-150703-16
- unm_zf3095: (increased amount) unm_zf3095<zf3095/zf3095> ZDB-PUB-181010-4; (undifferentiated) unm_zf3095<zf3095/zf3095> ZDB-PUB-181010-4
